microRNA set: TFCP2
Species: Homo sapiens
Database: miEAA, miRTarBase mature

microRNAs (35):
- hsa-miR-105-5p
- hsa-miR-1247-3p
- hsa-miR-155-5p
- hsa-miR-1827
- hsa-miR-1910-3p
- hsa-miR-2467-3p
- hsa-miR-3160-3p
- hsa-miR-323b-3p
- hsa-miR-329-3p
- hsa-miR-331-3p
- hsa-miR-3612
- hsa-miR-362-3p
- hsa-miR-377-5p
- hsa-miR-382-3p
- hsa-miR-3941
- hsa-miR-4257
- hsa-miR-4477b
- hsa-miR-4487
- hsa-miR-466
- hsa-miR-4672
- hsa-miR-4684-3p
- hsa-miR-4719
- hsa-miR-4731-3p
- hsa-miR-4773
- hsa-miR-4801
- hsa-miR-558
- hsa-miR-5687
- hsa-miR-603
- hsa-miR-6086
- hsa-miR-650
- hsa-miR-651-3p
- hsa-miR-6511a-5p
- hsa-miR-660-5p
- hsa-miR-7853-5p
- hsa-miR-8485
